Organism: Mus musculus
Source: Rat Genome Database disease ontology annotations
Evidence codes: IAGP association of genotype and phenotype; ISO sequence orthology

Genes annotated directly (1):
- Atxn2 (ataxin 2): IAGP from MouseDO; ISO from ClinVar PMID:25741868 | susceptibility, ISO from OMIM

Disease: spinocerebellar ataxia 2
An autosomal dominant cerebellar ataxia that is characterized by ataxia, bulbar palsy, peripheral neuropathy chorea and muscle atrophy, has material basis in mutation in the ATXN2 gene.
Identifier: DOID:0050955
Synonyms: olivopontocerebellar atrophy 2; olivopontocerebellar atrophy, Holguin type; olivopontocerebellar atrophy II; OPCA2; SCA2; spinocerebellar ataxia, Cuban type
Parent terms: is a autosomal dominant cerebellar ataxia; is a olivopontocerebellar atrophy
